# GATA2_K562_hg19_2

Organism: Homo sapiens
Source: Harmonizome dataset ENCODE Transcription Factor Binding Site Profiles
Set type: transcription factor binding site profile
Association: gene-transcription factor binding site profile associations by binding of transcription factor near transcription start site of gene in cell line
Measurement: transcription factor DNA-binding by ChIP-seq

Genes (548):
SPRR2A, CAST, LINC01011, PKM, PNMT, RFWD3, STMP1, RAB42, PALB2, ADARB1, GSE1, ADGRD1, GSTA4, EHF, NUDT9, TRAPPC10, TYK2, ACTN1, XXYLT1, HSP90AA1, PSAP, NEAT1, ZNF451, KRT10-AS1, SUSD1,
USP9X, LY6S-AS1, LOC728743, ZNF670-ZNF695, CEBPE, ATM, TSNAX-DISC1, NIBAN1, ZNF83, CEBPB, SNORA64, DDX1, IL2RB, RHAG, AMOTL1, ZNF613, TMEM64, VAT1, TFR2, MIR3687-1, MIR4736, ELOF1, PDGFB, CXXC5, POLR2G,
SRP72, XPO1, EZH2, SPINK4, OBSL1, SNHG7, MRPL37, ANPEP, IFI16, DDIT4, KRTAP10-5, MIR3191, CYP51A1, POLR3B, ACTR3C, TREML2, FTH1, PCGF5, MIR3918, MIR663A, GP1BB, RBBP4, HJURP, LGR5, LPCAT3,
OSGIN2, KLF6, VIPR2, EMC6, PDRG1, KIR3DL2, PCK2, RHOT1, MIR4256, DNAJB2, CRKL, GTF2IRD2B, TNFAIP8, ZBED1, CIRBP-AS1, KLHL6, OR51T1, USP53, MYO18A, MIR3664, SSX2IP, CMKLR1, MIR4441, ZNF398, GPN2,
BRWD1-AS1, KIRREL2, RAC2, H1-0, MAP1LC3B2, MIR18A, ADAR, UROD, SLC14A1, WRN, H4C3, MFSD2B, LINC00273, EXOG, UGGT1, SLEAR, ART4, FAM3C, GADD45G, UBXN10, FAM124B, OR52A5, NFE2L2, DAAM1, HEMGN,
MIR182, RFT1, AGBL5, SLC25A37, BRWD1, RAB8A, MORC3, MYL12A, PFKFB4, STXBP6, ITFG1, LATS1, CISH, WNT3, MRGPRE, PDZD8, SNORA17A, HECTD3, TMEM131L, WDR74, SH2B3, RTKN, HINT1, CYB5R5, C5AR2,
HEPH, ZNF385A, FNBP1L, CCRL2, PPP1R15A, HMX3, RNU12, HMBS, RNU4ATAC, PLXNB3, TMEM9, HSPB2, TRIM6, TIMM10, BOP1, HLTF, RMDN1, ORAI3, TSPAN32, SLC5A11, MYO1C, BHLHE40, LOC647323, H2AC15, OR52A1,
DCTN5, HHEX, PURG, RREB1, POLDIP3, METTL23, SPN, ROCK1P1, EGR1, CDCA8, VPS35L, SPMIP8, SLC4A1, SLC40A1, HSPB2-C11orf52, DAB2, GYPE, RUSF1, MIR638, CCDC159, CNKSR1, MIR1207, SP5, ARRDC2, MIR1205,
ARID1A, MAPKAPK3, USP15, CAPN1, ZNF598, CHM, LIG3, DHRSX, PRKAB1, TNFAIP3, POLM, RESF1, RBM45, TMEM205, AIDA, UBASH3A, GCSAML, IER5, PGC, OAF, AP1M1, GYPB, ZNF276, BSG, STEAP3,
ACAD10, CPOX, HPN, RABEP2, LSM11, MKRN1, PLAAT5, LIPC, ITGA2B, TMEM248, ATP8A2, AIRIM, SLC25A45, RBPMS, FOS, CBFA2T3, MIR142, ELOVL5, GAB3, PCED1B, RHBDD1, EZH1, SPECC1, SLC45A3, ZNF595,
ACTB, MIR648, KDM1A, SYCN, FOXO3, SLC18B1, ANXA4, GATA1, LOC643201, AMDHD2, ZNF850, ZNF219, CXCL2, PHKB, SFRP5, ANKRD30BL, HMCN1, MIR17, USP6NL, SERPINB1, GDF2, ALKBH8, RASGRP3, TUBB1, PRAM1,
DAP, INTS6L, SNAI3, IQCH, TNFSF9, PTMS, TCP11L2, BROX, SS18, SSH1, CPXM1, CEP68, MIR196A1, FKBPL, CRYZL1, CSK, CHPT1, KMT2E, NPAT, LOC100505795, SMIM20, COX7A2L, CLCN5, CD59, FKBP8,
CERS4, ST3GAL5, SLC6A19, HSF1, POGK, VSTM5, ARRB1, GP6, DRC8, TSPAN17, IBA57, CASS4, WDR20, ZNF292, TIGAR, SACK1A, RECQL4, HIRA, MALAT1, SLC45A4, PPP1R16B, SDE2, ACTR3, PCIF1, SLC25A51,
NDUFB10, KLF1, TNFSF12-TNFSF13, MIR3190, AIF1L, C11orf21, FIBCD1, LRTM1, ZNF202, MIR4472-2, ZFPM1, USP32, H2BC15, CIRBP, FPR3, MIR4289, DNM2, GADD45A, CA1, C2orf66, PPOX, CACNA2D4, LRRC61, LAPTM4A, MBNL1,
PACRGL, PKHD1L1, H4C4, LYL1, ZNF79, TNFRSF19, VAPB, SLC25A21, PTGR1, BTG2, HDAC6, BCAT1, MIR17HG, STAU2, GYPA, TSNAX, WBP4, SIPA1, HMGB2, YPEL4, ELOVL1, C10orf71, RNF217, CCND2, C2CD2L,
COLEC12, SPRR2B, DNAJB14, EHBP1L1, SLC18A2, TMEM233, CTNNB1, SSR4P1, UBE2F-SCLY, AICDA, CEP85L, TNFSF12, AMZ2P1, OPHN1, S100A11, ELOVL6, KEL, MAJIN, INHA, AIM2, TSPOAP1, SNORA10, SAMSN1, POMK, ITSN1,
PLPPR2, NUDT3, BLVRB, GLG1, MYBPHL, UTP25, ATP6V0E1, MSTO2P, STK17A, SPI1, WNK4, RHOH, ATG4D, EPB42, ABCC5, UBXN11, CD33, MAPK13, MIR3648-1, GATA6, ZNF792, CITED4, TSSK3, ARL4A, SUV39H1,
RAB21, RAD23A, ARGFXP2, PITHD1, ASIC4, TRIM6-TRIM34, SOAT1, ESYT1, BAHCC1, EPHB4, DHX9, SLC30A6, MIR4729, RILP, MIR202, RFX1, AKR1C1, ZNF44, RPP25, MIR141, ARF4, VPS9D1, HNMT, CMPK2, VWDE,
CARHSP1, STK39, SPMIP3, MIR663B, TAX1BP3, RNU11, MYH10, UBE2F, LINC00596, LRRC14, YJU2, ZNF670, LOC286367, DNAAF5, YIF1B, MIR4690, TXN2, H4C5, CRYAB, TBX19, EGFL7, SYNRG, MRPL40, REST, GEMIN8,
MIR3662, MYCL, CAB39, CPQ, AAGAB, ABHD5, MOB1B, PLCB2, ATP2C1, MRM1, CALM2, MIR4740, MAD2L1BP, LINC02897, SPOPL, TLE2, ANTKMT, DHRS12, ARL6IP1, IL18RAP, BRAP, TMEM87B, OR2AE1, ZNF718, MIR4766,
PRPSAP1, GLB1, MIR200C, FBXW4P1, RIPOR3, EPS15, CD52, HERC1, S100Z, HOXB4, RNF145, MIR335, FXYD2, PRKAR1B, PRXL2B, LOC100507346, CRIP1, SEC14L4, SLC38A8, MIR4706, IVNS1ABP, EPSTI1, LPIN1, NCKIPSD, ZSCAN31,
CELF3, TPRG1L, MIR1234, H2AZ2, SLC39A3, JMJD6, CS, CAT, LINC00339, AQP8, PLSCR2, NSUN6, FGD2, CLN8, NT5C2, CBFB, RP1L1, TMPPE, COPS7A, NT5M, MIR4666A, TSLIG1, CHCHD2
